Organism: Saccharomyces cerevisiae
Source: YeastEnrichr library GO Biological Process 2018
Set type: genes annotated to a Gene Ontology biological process

Genes (11):
- ATP10 (Atp10p)
- ATP11 (Atp11p)
- ATP12 (ATP synthase complex assembly protein ATP12)
- ATP14 (F1F0 ATP synthase subunit h)
- ATP18 (F1F0 ATP synthase subunit i)
- ATP23 (putative metalloprotease)
- ATP25 (Atp25p)
- FMC1 (Fmc1p)
- INA17 (Ina17p)
- INA22 (Ina22p)
- OXA1 (membrane insertase OXA1)

Gene list: mitochondrial proton-transporting ATP synthase complex assembly (GO:0033615)
